Organism: Macaca mulatta
Source: Gene Ontology annotations
Aspect: biological process
Evidence codes: IBA biological aspect of ancestor; IEA electronic annotation

Genes annotated directly (2):
- FAM168A (family with sequence similarity 168 member A): involved in, IBA; IEA
- RPS3 (ribosomal protein S3): involved in, IEA

GO term: positive regulation of base-excision repair
Any process that activates or increases the frequency, rate or extent of base-excision repair.
Identifier: GO:1905053
Synonyms: positive regulation of BER; up regulation of base-excision repair; up regulation of BER; up-regulation of base-excision repair; up-regulation of BER; upregulation of base-excision repair
Parent terms: is a positive regulation of DNA repair; is a regulation of base-excision repair
Regulates: positively regulates base-excision repair
